Gene set: PIGR
Species: Homo sapiens
Database: Enrichr library BioPlex 2017
Set type: proteins that physically interact with the named protein or belong to its complex
Resource: http://bioplex.hms.harvard.edu/

Genes (17):
- SNRPF (small nuclear ribonucleoprotein polypeptide F)
- ITPRID2 (ITPR interacting domain containing 2)
- UCP2 (uncoupling protein 2)
- GTF2B (general transcription factor IIB)
- NPB (neuropeptide B)
- GKN1 (gastrokine 1)
- HVCN1 (hydrogen voltage gated channel 1)
- DDX31 (DEAD-box helicase 31)
- RHOBTB1 (Rho related BTB domain containing 1)
- ICE2 (interactor of little elongation complex ELL subunit 2)
- TMEM237 (transmembrane protein 237)
- SNX27 (sorting nexin 27)
- FRMD1 (FERM domain containing 1)
- ZNF491 (zinc finger protein 491)
- HBM (hemoglobin subunit mu)
- PCK2 (phosphoenolpyruvate carboxykinase 2, mitochondrial)
- PLEKHG6 (pleckstrin homology and RhoGEF domain containing G6)
